Structure: midbody
Species: Caenorhabditis elegans
Database: WormBase anatomy annotations
Description: body region posterior to the head and anterior to the tail
Identifier: WBbt:0005740
Parent terms: is a body region
Child terms with annotated genes: vulva (1470)
Further genes annotated only to more specific terms: 1465

Genes expressed here (4):
- lin-39 (Homeobox protein lin-39): WBPaper00041419; WBPaper00032330
- ceh-13 (Homeobox protein ceh-13): WBPaper00032330
- uba-1 (E1 ubiquitin-activating enzyme): WBPaper00038444
- oig-2 (Ig-like domain-containing protein): WBPaper00038444

Genes expressed here: WBPaper00041419 (13):
aly-2, cec-5, dpl-1, dve-1, ham-1, hlh-11, hrpc-1, lim-6, mstr-1, nhr-62, syp-2, unc-17, W03F9.2

Genes expressed here: WBPaper00053617 (4):
cam-1, mig-5, apr-1, dsh-2
